Organism: Homo sapiens
Source: Harmonizome dataset Pathway Commons Protein-Protein Interactions
Set type: interacting protein
Association: protein-protein associations from low-throughput or high-throughput protein-protein interaction data
Measurement: association by data aggregation

Genes (83):
ANXA1 AP3M1 APP ATG3 ATG4B ATP5MK ATP5PO BAG5 CALM1 CHEK1 CUL1 CUL4A DCAF1 DCAF10 DDA1 DDB1 DDX20 DDX39A ERCC1 ERCC4 FEN1 FKBP10 FLNA GABARAP GEMIN4
GEMIN6 GID8 HUWE1 KPNA1 KRT3 KRT4 KRT84 LRRC1 MSH2 MSH3 MUS81 MYH11 NMD3 NOP53 NUP155 NUP188 NUP50 PAGR1 PGAM5 PLK1 PNMA2 PSMA1 PSMA2 PSMA3 PSMA4
PSMA5 PSMA6 PSMA7 PSMB1 PSMB2 PSMB3 PSMB4 PSMB5 PSMD11 PSMD6 PSME3 RAD54L RAN S100A8 SEH1L SLC25A1 SLC25A13 SLIRP SLX1B SLX4 SLX4IP SMN2 SRPX STRAP SUMO2
TERF2 TERF2IP TEX10 TIMM17B TIPRL TSPYL1 UQCRC2 VARS1

Set: EME1
essential meiotic structure-specific endonuclease 1. This gene encodes a protein that complexes with methyl methanesulfonate-sensitive UV-sensitive 81 protein to form an endonuclease complex. The encoded protein interacts with specifc DNA structures including nicked Holliday junctions, 3'-flap structures and aberrant replication fork structures. This protein may be involved in repairing DNA damage and in maintaining genomic stability. Alternative splicing results in multiple transcript variants.[provided by RefSeq, Oct 2009] (NCBI Entrez Gene Database, 146956)
Link: http://www.ncbi.nlm.nih.gov/gene/146956
